negative regulation of prostaglandin secretion
Homo sapiens, Gene Ontology annotations

Any process that stops, prevents, or reduces the frequency, rate or extent of the regulated release of a prostaglandin from a cell.

Identifier: GO:0032307
Synonyms: down regulation of prostaglandin secretion; down-regulation of prostaglandin secretion; downregulation of prostaglandin secretion
Parent terms: is a negative regulation of icosanoid secretion; is a regulation of prostaglandin secretion; is a negative regulation of secretion by cell
Regulates: negatively regulates prostaglandin secretion
Aspect: biological process
Evidence codes: IDA direct assay

Genes annotated directly (1):
- ACSL4 (acyl-CoA synthetase long chain family member 4): involved in, IDA PMID:21242590
